Relations of Homo sapiens SLC26A7 in MSigDB transcription factor motif sets, through Pathway Commons

SLC26A7 has its expression controlled by CBFA2T2; CBFA2T3; FOXF2; FOXJ2; FOXO1; FOXO4; GATA1; HOXA4; MEIS1; NF1; PAX2; PAX4; PDX1; PGR; POU2F1; POU3F2; PRRX2; RUNX1; RUNX2; STAT5A; STAT6; VSX1; ZBTB18; ZEB1.